# amyloid-beta clearance

Organism: Macaca mulatta
Source: Gene Ontology annotations
Aspect: biological process
Evidence codes: IBA biological aspect of ancestor; IEA electronic annotation

The process in which amyloid-beta is removed from extracellular brain regions by mechanisms involving cell surface receptors.

Genes annotated directly (2):
- MME (membrane metalloendopeptidase): involved in, IBA; IEA
- MSR1 (macrophage scavenger receptor 1): involved in, IBA; IEA

Genes annotated directly: involved in, IEA (8):
- TREM2 (triggering receptor expressed on myeloid cells 2)
- CLU (clusterin)
- SYK (spleen associated tyrosine kinase)
- IDE (insulin degrading enzyme)
- IGF1R (insulin like growth factor 1 receptor)
- C5AR1 (complement C5a receptor 1)
- LDLR (low density lipoprotein receptor)
- C3 (complement C3)

Further genes annotated to more specific terms (8):
- LRP1 (LDL receptor related protein 1)
- PICALM (phosphatidylinositol binding clathrin assembly protein)
- RAB11B (RAB11B, member RAS oncogene family)
- LRPAP1 (LDL receptor related protein associated protein 1)
- RAB11A (RAB11A, member RAS oncogene family)
- LRP4 (LDL receptor related protein 4)
- CLTC (clathrin heavy chain)
- CD36 (CD36 molecule)

Identifier: GO:0097242
Synonyms: beta-amyloid clearance
Parent terms: is a multicellular organismal process
Child terms with annotated genes: amyloid-beta clearance by transcytosis (6); amyloid-beta clearance by cellular catabolic process (7)
